vestibulocochlear nerve formation
Homo sapiens, Harmonizome dataset GO Biological Process Annotations 2015

The process that gives rise to the vestibulocochlear nerve. This process pertains to the initial formation of a structure from unspecified parts. This sensory nerve innervates the membranous labyrinth of the inner ear. The vestibular branch innervates the vestibular apparatus that senses head position changes relative to gravity. The auditory branch innervates the cochlear duct, which is connected to the three bony ossicles which transduce sound waves into fluid movement in the cochlea. (Gene Ontology, GO_0021650)

Link: http://amigo.geneontology.org/amigo/term/GO:0021650
Set type: biological process

Genes (2):
ATP8B1, PAX2
